Set: nucleolar part (GO:0044452)
Species: Caenorhabditis elegans
Database: WormEnrichr library GO Cellular Component 2018
Set type: genes annotated to a Gene Ontology cellular component

Genes (17):
C06E1.9, F10E9.4, fib-1, H35B03.2, popl-1, rpac-19, rpac-40, rpb-10, rpb-12, rpb-5, rpb-6, rpb-8, rpoa-1, rpoa-12, rpoa-2, rpoa-49, snu-13
